Organism: Drosophila melanogaster
Source: Gene Ontology annotations
Aspect: biological process
Evidence codes: IGI genetic interaction

Genes annotated directly (2):
- aft (adrift): acts upstream of, IGI with Cmtr1 PMID:35260552
- Cmtr1 (Cap methyltransferase 1): acts upstream of, IGI with aft PMID:35260552

Further genes annotated to more specific terms (2):
didum, Lasp

GO term: positive regulation of intracellular mRNA localization
Any process that activates or increases the frequency, rate or extent of intracellular mRNA localization.
Identifier: GO:1904582
Synonyms: positive regulation of establishment and maintenance of intracellular RNA localization; positive regulation of intracellular mRNA localisation; positive regulation of mRNA localization, intracellular; up regulation of establishment and maintenance of intracellular RNA localization; up regulation of intracellular mRNA localisation; up regulation of intracellular mRNA localization
Parent terms: is a positive regulation of biological process; is a regulation of intracellular mRNA localization
Regulates: positively regulates intracellular mRNA localization
Child terms with annotated genes: positive regulation of germ plasm oskar mRNA localization (2)
